# PMC5940296 F1

Organism: Homo sapiens
Source: Enrichr library PFOCR Pathways 2023
Set type: genes read from a pathway figure of a published paper
Resource: https://pfocr.wikipathways.org/

Genes (14):
GP2, VCAM1, RET, AXIN2, CCNA1, PTEN, GSK3B, CCN1, VTN, ICAM1, TAFAZZIN, CCN2, ZEB1, CDH1

Study: PMC5940296
